# PMC2268685-1471-2121-9-6-S4.xls-4b-Additional File 4B - Predicted NFkB Binding Sites In The Genes That Were Down-Regulated After 2 And 4 Hours Of PI 3-Kinase Inhibition

Organism: Homo sapiens
Source: Enrichr library Rummagene signatures
Set type: gene sets mined from supplementary tables of open-access papers
Resource: https://rummagene.com/

Labelled down (18):
AMIGO2 BDNF CCL2 CCND1 EDN1 F3 FST G0S2 GABPB2 IGFBP5 IL7R MAT2A NAV3 PLAU PTX3 RGS20 STC2 TSLP

Study: PMC2268685
